autosomal dominant nonsyndromic deafness 37
Rattus norvegicus, Rat Genome Database disease ontology annotations

An autosomal dominant nonsyndromic deafness that has material basis in heterozygous mutation in the COL11A1 gene on chromosome 1p21.1.

Identifier: DOID:0070601
Synonyms: autosomal dominant deafness 37; DFNA37; HEARING LOSS, AUTOSOMAL DOMINANT 37
Parent terms: is a autosomal dominant nonsyndromic deafness
Evidence codes: ISO sequence orthology

Genes annotated directly (1):
- Col11a1 (collagen type XI alpha 1 chain): ISO from OMIM; ISO from ClinVar PMID:10486316
